# lumbar neuron

Organism: Caenorhabditis elegans
Source: Alliance of Genome Resources curated wild-type expression
Further genes annotated only to more specific terms: 471

neuron in lumbar ganglion.

Genes expressed here (4):
- gly-2 (Alpha-1,6-mannosylglycoprotein 6-beta-N-acetylglucosaminyltransferase): (Nematoda Life Stage, in situ reporter) PMID:11937505
- kin-29 (Serine/threonine-protein kinase kin-29): (Nematoda Life Stage, in situ reporter) PMID:11832225
- srr-10 (Serpentine Receptor, class R): (Nematoda Life Stage, in situ reporter) PMID:28108553
- tba-1 (Tubulin alpha chain): (Nematoda Life Stage, immunohistochemistry) PMID:7742369

Identifier: WBbt:0006802
Parent terms: is a tail neuron; part of lumbar ganglion
Child terms with annotated genes: lumbar left ganglion neuron (466); lumbar right ganglion neuron (470)
